# peptidyl-glutamate ADP-deribosylation

Organism: Macaca mulatta
Source: Gene Ontology annotations
Aspect: biological process
Evidence codes: IEA electronic annotation

The removal of ADP-ribose from ADP-ribosylglutamate.

Genes annotated directly (3):
- MACROD1 (mono-ADP ribosylhydrolase 1): involved in, IEA
- MACROD2 (mono-ADP ribosylhydrolase 2): involved in, IEA
- OARD1 (O-acyl-ADP-ribose deacylase 1): involved in, IEA

Identifier: GO:0140291
Parent terms: is a protein de-ADP-ribosylation
